Organism: Homo sapiens
Source: Enrichr library Jensen DISEASES Curated 2025
Set type: genes associated with a disease
Resource: http://diseases.jensenlab.org/

Genes (26):
- APCS (amyloid P component, serum)
- APOE (apolipoprotein E)
- APP (amyloid beta precursor protein)
- C1QA (complement C1q A chain)
- C1QB (complement C1q B chain)
- C1QC (complement C1q C chain)
- C3 (complement C3)
- CYP27B1 (cytochrome P450 family 27 subfamily B member 1)
- HLA-A (major histocompatibility complex, class I, A)
- HLA-B (major histocompatibility complex, class I, B)
- HLA-DRB1 (major histocompatibility complex, class II, DR beta 1)
- IL10 (interleukin 10)
- LTA (lymphotoxin alpha)
- PACRG (parkin coregulated)
- POLR3A (RNA polymerase III subunit A)
- POLR3C (RNA polymerase III subunit C)
- PRKN (parkin RBR E3 ubiquitin protein ligase)
- PRNP (prion protein (Kanno blood group))
- SAA1 (serum amyloid A1)
- SAA2 (serum amyloid A2)
- STAT1 (signal transducer and activator of transcription 1)
- STAT3 (signal transducer and activator of transcription 3)
- TLR1 (toll like receptor 1)
- TLR2 (toll like receptor 2)
- YWHAE (tyrosine 3-monooxygenase/tryptophan 5-monooxygenase activation protein epsilon)
- YWHAZ (tyrosine 3-monooxygenase/tryptophan 5-monooxygenase activation protein zeta)

Set: DISEASE BY INFECTIOUS AGENT
